# abnormal interictal brain wave pattern

Organism: Mus musculus
Source: Mouse Genome Informatics, Mammalian Phenotype annotations of single-gene genotypes

any anomaly in the standard pattern of rhythmic and rapid fluctuation of electrical potential between parts of the brain, often visualized on an electroencephalogram (EEG) in the time between epileptic seizures

Genes whose perturbation gives this phenotype (5):
- Cntnap2 (contactin associated protein-like 2): Cntnap2<tm1Pele>/Cntnap2<tm1Pele> PMID:21962519
- Dnm1 (dynamin 1): Dnm1<Ftfl>/Dnm1<tm1.2Frk> PMID:27363778
- Senp2 (SUMO/sentrin specific peptidase 2): Senp2<tm1Eyeh>/Senp2<tm1Eyeh> PMID:25189211
- Slc17a8 (solute carrier family 17 (sodium-dependent inorganic phosphate cotransporter), member 8): Slc17a8<tm1Edw>/Slc17a8<tm1Edw> PMID:18215623; Slc17a8<tm1Edw>/Slc17a8<+> PMID:18215623
- Slc2a1 (solute carrier family 2 (facilitated glucose transporter), member 1): Slc2a1<Rgsc200>/Slc2a1<+> PMID:31399478

Identifier: MP:0014620
Synonyms: abnormal interictal EEG pattern; abnormal interictal electroencephalogram
Parent terms: is a abnormal brain wave pattern
